Organism: Homo sapiens
Source: ChEA3 tissue library, cervix
Content: genes co-expressed with the factor in samples of this tissue

Co-expressed genes (300):
LY86, MS4A7, GTF2H5, DNAJC15, RALYL, FCGR2B, GPR183, CHURC1-FNTB, RNASE6, TPMT, CTD-2061E19.1, EREG, NLRP3, GPR84, STAT4, CD48, TLR4, SAMSN1, SERPINB9, AOAH, WASHC3, MS4A4A, LILRA1, CYRIA, CARD16,
CPB1, SELENOK, N4BP2L1, PIK3R5, GTF2B, IL1B, TNFAIP8, CLEC4E, BCL2A1, DAPP1, MS4A6A, RGS1, SINHCAFP3, Z97634.3, PLAC8, MRPL33, TMSB4XP4, MOSPD2, CALCRL, DPH3, HAVCR2, RBM34, KMO, MRC1, CD53,
TAX1BP1, PNPLA8, LPAR4, RUNX3, CD300E, AC073055.2, RSU1, RPL34P26, LYZ, CTSS, DYNLT1, ZNF350, LPXN, FCGR3A, RP4-756H11.5, CCNH, LGALS2, CMTM7, NEUROD2, BST1, LIMS1, CCRL2, CD58, TMSB4X, CD69,
CYTIP, PDE4B, TNF, NPL, RNFT1, COMMD10, GPR132, QPCT, ADAM28, NCF2, CLEC4D, LILRA3, EIF1B, CLEC12A, SDHD, PLAUR, TREM1, PDCL3, HLA-DRA, CD86, FGL2, CTB-63M22.1, RPS23P7, IL23A, MAFF,
LMBRD1, FPR3, LY96, COMMD6, TNFAIP6, PIK3AP1, AQP9, GK, HLA-DMA, PSTPIP2, C1orf162, HLA-DPB1, TLR8, GBP2, SHOC2, MPHOSPH6, FCN1, UBE2W, CXCL14, RPS18P13, VNN1, CAMK2B, RP11-588L15.1, RRAGD, CASP1,
COX17, FGF23, TLE4, RPL10P3, COXFA4L3, CFP, RPL3P4, ZNF662, CKLF-CMTM1, BIRC3, TLR2, ANKRD44, PCDHA5, VSIG4, LAMTOR3, BMPR1B, SDCCAG8, C4orf33, CD1C, ATAD3C, APOBEC3A, C9orf72, AC091633.2, PECAM1, ARID4B,
IL1RN, TYROBP, MTHFS, RP11-112N23.1, FCGRT, AC090498.1, SEM1, SCAPER, GIMAP2, TMEM71, DOCK2, CCL3, NEDD4L, SLC9A4, FCAR, ABRACL, MGAT4A, ARHGAP25, GIMAP4, IRAK4, CCL4, RGS2, CTD-2090I13.3, HLA-DRB3, G0S2,
LCP1, S100A12, ZEB2, EVI2A, TMEM273, MILR1, ENTPD1, HSD17B11, TMBIM4, SDCBP, TMEM35B, GMFG, C2orf76, CSTA, UQCRB, CADM1, VPS29, IFNGR1, CCL3L3, AL513523.1, AL513523.2, SIGLEC15, RPL34, PLEK, TLR1,
OLR1, ATP5PF, CD1E, PTPRC, EAF2, PKIB, ACSL1, SS18L2, AC006386.1, AC012005.1, SLA, COX16, CLEC5A, HLA-DMB, SDS, ARLN, P2RX4, PRKCB, TANK, RP11-706O15.8, CAPZA2, RHOH, NDUFA6, ARHGDIB, ADGRE3,
AIF1, BCAS2, RPL36A-HNRNPH2, CD36, BORCS7, GAPT, IL10, RP11-49K24.6, KMT2E, SH3BGRL, MYL12A, LARP7, CLEC7A, ARFGAP3, COPS4, AK9, NPC2, ZPR1, LILRB2, TMEM60, RIPK2, IL7R, IL2RA, MRPS18C, ATP6V0E1,
ARSK, POMP, MYO9A, GPR65, SNAP23, CASP5, SCP2, CCR7, TNFSF13B, STMP1, APOBEC3G, IAH1, SERPINA1, RCBTB2, AC017079.4, DECR1, LAP3, SLC16A10, CCR5, MRPS33, LSM3, AC069542.1, PLSCR1, NDUFA12, COX6C,
TBXAS1, RGS18, KGD4, POLR1F, ZNF267, WFDC8, TAF12, B2M, RPS27P29, HLA-DRB1, CCL20, RPL21P11, CLIC2, FBXO6, CREM, CD80, IFT25, IQGAP2, SEC61G, CPQ, PILRA, FPR2, CDC26, CH17-60O17.11, IGHVII-44-2D

Transcription factor: ZNF277 (zinc finger protein 277)
